Gene set: PMC9538974-JCB 202111137 TableS3.xlsx-AD16 EX527 Down Genes GO BP-Unnamed 112
Species: Homo sapiens
Database: Enrichr library Rummagene signatures
Study: PMC9538974
Set type: gene sets mined from supplementary tables of open-access papers
Resource: https://rummagene.com/

Labelled down (12):
- CHPF (chondroitin polymerizing factor)
- DEPTOR (DEP domain containing MTOR interacting protein)
- FBXW8 (F-box and WD repeat domain containing 8)
- JAG1 (jagged canonical Notch ligand 1)
- LMO3 (LIM domain only 3)
- PCOLCE (procollagen C-endopeptidase enhancer)
- PNKD (PNKD metallo-beta-lactamase domain containing)
- PTPRF (protein tyrosine phosphatase receptor type F)
- RASSF2 (Ras association domain family member 2)
- SPARCL1 (SPARC like 1)
- TGM2 (transglutaminase 2)
- THRSP (thyroid hormone responsive)
